microRNA set: Lars2
Species: Mus musculus
Database: miEAA, NPInter mature

microRNAs (20):
- mmu-miR-694
- mmu-miR-743a-3p
- mmu-miR-125b-2-3p
- mmu-miR-875-3p
- mmu-miR-491-5p
- mmu-miR-199b-5p
- mmu-miR-883b-3p
- mmu-miR-674-3p
- mmu-miR-351-5p
- mmu-miR-19a-3p
- mmu-miR-1904
- mmu-miR-6240
- mmu-miR-693-3p
- mmu-miR-362-3p
- mmu-miR-743b-3p
- mmu-miR-370-3p
- mmu-miR-495-3p
- mmu-miR-540-3p
- mmu-miR-125a-3p
- mmu-miR-697
